microRNA set: GO0005337 nucleoside transmembrane transporter activity
Species: Mus musculus
Database: miEAA, miRWalk GO mature

microRNAs (3):
mmu-miR-297a-5p, mmu-miR-30e-5p, mmu-let-7b-5p
